EXOC4
Homo sapiens, miEAA, miRTarBase mature

microRNAs (4):
- hsa-miR-93-3p
- hsa-miR-3200-3p
- hsa-miR-877-3p
- hsa-miR-33a-5p
